Lipid Metabolism Disorders
Homo sapiens, Harmonizome dataset HuGE Navigator Gene-Phenotype Associations

Set type: phenotype
Association: gene-phenotype associations by automated GWAS curation
Measurement: genetic association by text-mining

Genes (22):
- ANGPTL3 (angiopoietin like 3)
- APOE (apolipoprotein E)
- CELSR2 (cadherin EGF LAG seven-pass G-type receptor 2)
- CILP2 (cartilage intermediate layer protein 2)
- ETFA (electron transfer flavoprotein subunit alpha)
- ETFB (electron transfer flavoprotein subunit beta)
- ETFDH (electron transfer flavoprotein dehydrogenase)
- GALNT2 (polypeptide N-acetylgalactosaminyltransferase 2)
- GCKR (glucokinase regulator)
- KCTD10 (potassium channel tetramerization domain containing 10)
- LIPC (lipase C, hepatic type)
- LPL (lipoprotein lipase)
- LRPAP1 (LDL receptor related protein associated protein 1)
- MLXIPL (MLX interacting protein like)
- PBX4 (PBX homeobox 4)
- PNPLA2 (patatin like domain 2, triacylglycerol lipase)
- PPARG (peroxisome proliferator activated receptor gamma)
- PSRC1 (proline and serine rich coiled-coil 1)
- SORT1 (sortilin 1)
- SREBF1 (sterol regulatory element binding transcription factor 1)
- TBL2 (transducin beta like 2)
- TRIB1 (tribbles pseudokinase 1)
